Transcription factor: ZNF367 (zinc finger protein 367)
Species: Homo sapiens
Database: ChEA3, ARCHS4 co-expression library
Content: the 300 genes whose expression follows the factor's most closely across public RNA-seq samples

Co-expressed genes (300):
H2AC6, CXCR2P1, DDX11L9, MMD, RGS18, E2F1, MAP3K7CL, AQP10, PTCRA, CAVIN2, XK, DDX11L2, TUBB1, TREML1, ATAD2, RUFY1, CABP5, DDX11L10, LY6G6F, NT5M, TMPO, GP9, SCGB1C2, GRAP2, PPBPP2,
MFAP3L, ELOVL7, CFAP161, ZNF185, PTP4A2P2, NAT8B, PRKAR2B, H3C10, GP1BA, RGS10, TSPAN33, TUBA8, DTL, MTPN, RRM2, SH3BGRL2, LIMS1, ACRBP, MAX, SCGB1C1, EXO1, CLEC1B, NT5C3A, SMIM5, ALOX12,
DDX11L1, EIF2AK1, PF4V1, PTGS1, KIF28P, MEPCE, CMTM5, BMP6, ENKUR, BEND2, GSTA6P, DAPP1, GP6, UBL4A, SMC4, MIR1199, SLFN14, HASPIN, VCL, RRM2P3, KIF2A, KIFC1, SELP, CEP55, NCAPG2,
PPBP, RPA1, SPX, FANCI, ITGB3, MLH3, LMNB1, RACGAP1, PF4, MCUR1, E2F8, ARHGAP11A, INCENP, TCF19, MCM4, FRMD3, H2BC4, GPR55, PCNA, NCAPD2, LGALS12, PROSER2, ANO6, GP1BB, H2BC11,
PGRMC1, KIF11, RSU1, DEK, ITGA2B, HDGF, PLA2G12A, CDCA5, TFDP1, GGTA1P, RAB27B, DDX11L16, CDC25A, CTDSPL, GNG11, TOPBP1, ANLN, AGBL5, ARHGAP6, NCAPG, RGS6, ALYREF, MBNL1, ESAM, WRNIP1,
GFI1B, CDC6, TICRR, XPO1, TRIM40, MCM6, KCTD20, TPX2, E2F6P4, TRIM58, DCLRE1A, MCM3, RNF11, NCK2, TYMS, F13A1, MFSD2B, CETP, DHFR, NSD2, CCNA2, LMNB2, MARCHF2, CMPK1, FEN1,
KPNB1, PTPN18, MCM10, RPL23AP7, WHAMMP2, PIP4P2, H4C8, UHRF1, SCFD2, SMOX, PRKDC, MCM7, HNRNPU, GMPR, IPO7, SHCBP1, GLYATL1P1, CENPU, MYBL2, USP1, NCBP2L, FAXDC2, NCOA4, PLK4, NCAPH,
CHAF1A, KIF2C, NUP153, SSRP1, DEPDC1, FOXM1, PRC1, SLC35D3, GASK1A, LRRC59, HMMR, STIL, SRSF1, HNRNPL, SMC2, HNRNPAB, SERBP1, MCM5, SPAG5, E2F7, CDC14B, TAL1, CA2, CPOX, SNAP23,
TMEM40, NUP205, SIAH2, TACC3, LGALSL, CBX3, ENDOD1, DDX21, DSCC1, PEAR1, RAB32, SKAP2, RRM1, PKMYT1, SNN, CTNNAL1, PLAAT1, RAD23B, ABCB10, SAV1, H2BC9, NUP155, ARHGAP18, PCGF5, ZWINT,
TMEM140, LY6G6D, E2F3, NCAPD3, CD226, LY6G6E, SPDYC, CCDC175, H2BC7, BPIFB3, DHX9, SMC1A, H2AC8, LRPPRC, CCND3, KIF23, H2BC21, PRR7, H2AX, TNFSF4, OST4, GP5, GCOM1, PLEKHA8P1, EIF3B,
CDK2, OSBP2, PRUNE1, IQGAP3, HACD4, POLA1, RCC1, HJURP, OR2W3, LSMEM1, CDT1, CCT5, GIPC3, FBXO5, ASPM, TLN1, YBX1, SSX2IP, EGF, POLE, SLC7A1, RFC3, MSANTD3, FAM111B, THEM5,
DYTN, DNAJC9, RECQL4, CPNE5, CDKN2C, TAGLN2, H3C2, BICD2, NEMP1, H2BC5, EIF4G1, CSE1L, DDX11, OPA1, WDHD1, TRIM28, OR6R1P, KIF15, CCDC92, AGPAT1, NUFIP2, ANKRD33B, KIF20A, CDCA4, ORC1
